# GOBP_RUFFLE_ORGANIZATION

Organism: Homo sapiens
Source: MSigDB 2026.2.Hs, GO biological process

ruffle organization

Members (44):
- BAG4 (BAG cochaperone 4)
- PIP5K1A (phosphatidylinositol-4-phosphate 5-kinase type 1 alpha)
- SH3YL1 (SH3 and SYLF domain containing 1)
- RAC1 (Rac family small GTPase 1)
- TSLIG3A (tRNA splicing ligase complex subunit 3A)
- CARMIL1 (capping protein regulator and myosin 1 linker 1)
- CORO1B (coronin 1B)
- ARHGAP24 (Rho GTPase activating protein 24)
- EPS8L1 (EPS8 signaling adaptor L1)
- CARMIL2 (capping protein regulator and myosin 1 linker 2)
- AIF1L (allograft inflammatory factor 1 like)
- PLEK (pleckstrin)
- ARFIP2 (ARF interacting protein 2)
- CAV1 (caveolin 1)
- EPS8L2 (EPS8 signaling adaptor L2)
- ABI3 (ABI family member 3)
- PLEKHM1 (pleckstrin homology and RUN domain containing M1)
- P2RY12 (purinergic receptor P2Y12)
- PFN1 (profilin 1)
- HRAS (HRas proto-oncogene, GTPase)
- PLEKHA1 (pleckstrin homology domain containing A1)
- COBL (cordon-bleu WH2 repeat protein)
- USP17L2 (ubiquitin specific peptidase 17 like family member 2)
- LIMA1 (LIM domain and actin binding 1)
- ARF6 (ARF GTPase 6)
- CCL21 (C-C motif chemokine ligand 21)
- EPS8L3 (EPS8 signaling adaptor L3)
- CORO1C (coronin 1C)
- KANK1 (KN motif and ankyrin repeat domains 1)
- CYFIP1 (cytoplasmic FMR1 interacting protein 1)
- EPS8 (EGFR pathway substrate 8, signaling adaptor)
- TPM1 (tropomyosin 1)
- TACSTD2 (tumor associated calcium signal transducer 2)
- RCC2 (regulator of chromosome condensation 2)
- STAP1 (signal transducing adaptor family member 1)
- CSF1R (colony stimulating factor 1 receptor)
- PFN2 (profilin 2)
- DEF8 (differentially expressed in FDCP 8 homolog)
- AIF1 (allograft inflammatory factor 1)
- CCR7 (C-C motif chemokine receptor 7)
- INPP5K (inositol polyphosphate-5-phosphatase K)
- NDEL1 (nudE neurodevelopment protein 1 like 1)
- EVL (Enah/Vasp-like)
- NLGN1 (neuroligin 1)

Exact source: GO:0031529
